Compounds and their targets, DGIdb
Organism: Homo sapiens

PREGNENOLONE SULFATE SODIUM: IDH1 (DTC)
DNDI1417697: IDH1 (DTC)
TDR77135: IDH1 (DTC)
GNF-PF-3403: IDH1 (DTC)
GNF-PF-5051: IDH1 (DTC)
CENTAUREIDIN: IDH1 (DTC)
CALANOLIDE A: IDH1 (DTC); APAF1 (DTC); GMNN (DTC)
SB-205384: IDH1 (DTC); ATAD5 (DTC)
MEFLOQUINE HYDROCHLORIDE: IDH1 (DTC); ATXN2 (DTC)
DNDI1417739: IDH1 (DTC); BAZ2B (DTC)
MOFEBUTAZONE: IDH1 (DTC); GLP1R (DTC)
SJ000067611: IDH1 (DTC); GMNN (DTC)
TCMDC-124681: IDH1 (DTC); GMNN (DTC)
DNDI1416985: IDH1 (DTC); GMNN (DTC); KDM4A (DTC)
TCMDC-125614: IDH1 (DTC); HTT (DTC)
TCMDC-124685: IDH1 (DTC); KDM4A (DTC)
GNF-PF-2906: IDH1 (DTC); MITF (DTC); HTT (DTC)
SJ000120449: IDH1 (DTC); NFE2L2 (DTC)
GNF-PF-1692: IDH1 (DTC); NFE2L2 (DTC)
ANISOCOUMARIN H: IDH1 (DTC); NFE2L2 (DTC)
GNF-PF-2559: IDH1 (DTC); NFE2L2 (DTC)
GNF-PF-4364: IDH1 (DTC); NFE2L2 (DTC)
CARBOQUONE: IDH1 (DTC); NFE2L2 (DTC); AR (DTC)
GITOXIN: IDH1 (DTC); NFE2L2 (DTC); GMNN (DTC)
GNF-PF-4057: IDH1 (DTC); NFE2L2 (DTC); HTT (DTC)
SJ000024553: IDH1 (DTC); PAX8 (DTC)
LYNGBYABELLIN A: IDH1 (DTC); PAX8 (DTC)
GNF-PF-3265: IDH1 (DTC); RAD52 (DTC); APAF1 (DTC)
NSC-339578: IDH1 (DTC); RAD54L (DTC); RAD52 (DTC)
PROTRIPTYLINE HYDROCHLORIDE: IDH1 (DTC); SLC6A2 (inhibitor; ChEMBL); SLC6A4 (inhibitor; ChEMBL)
1,7-O-DIACETYLGEOPYXIN A: IDH1 (DTC); SMAD3 (DTC)
SJ000200944: IDH1 (DTC); SMAD3 (DTC); EHMT2 (DTC)
NSC-172614: IDH1 (DTC); SMAD3 (DTC); GMNN (DTC)
N-ACETYLCOLCHINOL: IDH1 (DTC); SMAD3 (DTC); PAX8 (DTC)
NEOCUPROINE: IDH1 (DTC); TARDBP (DTC)
IDH1 R132H peptide vaccine: IDH1 (JAX-CKB)
ELIMUSERTIB: IDH1 (JAX-CKB); ATM (CIViC, JAX-CKB); ATR (inhibitor; ChEMBL, GuideToPharmacology, TTD)
IDH1/IDH2 DUAL INHIBITOR HMPL-306: IDH1 (JAX-CKB); IDH2 (JAX-CKB)
TETi76: IDH1 (JAX-CKB); IDH2 (JAX-CKB); TET2 (JAX-CKB)
ENASIDENIB MESYLATE: IDH1 (TTD); IDH2 (inhibitor; ChEMBL)
